GO term: outer dynein arm
Species: Drosophila melanogaster
Database: Gene Ontology annotations
Description: Outer arm structure present on the outer doublet microtubules of ciliary and flagellar axonemes. Outer dynein arms contain 2-3 heavy chains, two or more intermediate chains and a cluster of 4-8 light chains. Inner and outer dynein arms have different functions in the generation of microtubule-based motility.
Identifier: GO:0036157
Synonyms: outer dynein arm complex
Parent terms: is a axonemal dynein complex
Aspect: cellular component
Evidence codes: IBA biological aspect of ancestor; IEA electronic annotation; ISS sequence or structural similarity

Genes annotated directly (1):
- CG13202 (uncharacterized protein): part of, IEA

Genes annotated directly: part of, ISS (4):
- kl-3 (male fertility factor kl3)
- Dhc93AB (Dynein heavy chain at 93AB)
- ODA-Dnal1 (Outer dynein arm dynein axonemal light chain 1)
- CG3339 (uncharacterized protein)

Genes annotated directly: part of, ISS; IBA (5):
- CG10859 (uncharacterized protein)
- CG1571 (uncharacterized protein)
- CG9313 (uncharacterized protein)
- Dhc1 (Dynein heavy chain 1)
- Dnai2 (dynein, axonemal, intermediate chain 2)
